Gene list: 16288054-Table2b
Species: Homo sapiens
Database: Harmonizome dataset GeneSigDB Published Gene Signatures
Study: PMID:16288054
Link: http://genesigdb.org/genesigdb/signaturedetail.jsp?signatureId=16288054-Table2b
Set type: PubMedID
Association: gene-PubMedID associations by PubMedID of publication reporting gene signature
Measurement: association by data aggregation

Genes (12):
- UBE2D1 (ubiquitin conjugating enzyme E2 D1)
- CDKN1A (cyclin dependent kinase inhibitor 1A)
- PML (PML nuclear body scaffold)
- EED (embryonic ectoderm development)
- PPM1A (protein phosphatase, Mg2+/Mn2+ dependent 1A)
- RHOA (ras homolog family member A)
- POLH (DNA polymerase eta)
- GDF15 (growth differentiation factor 15)
- ITGAV (integrin subunit alpha V)
- TP53 (tumor protein p53)
- FECH (ferrochelatase)
- ITGB1 (integrin subunit beta 1)
